Organism: Rattus norvegicus
Source: miEAA, miRWalk GO mature

microRNAs (19):
rno-miR-122-5p, rno-miR-429, rno-miR-133a-3p, rno-miR-182, rno-miR-127-3p, rno-miR-200c-3p, rno-miR-192-5p, rno-miR-29a-3p, rno-miR-18a-5p, rno-miR-200a-3p, rno-miR-215, rno-miR-145-5p, rno-miR-29b-3p, rno-miR-1-3p, rno-miR-96-5p, rno-miR-9a-5p, rno-miR-200b-3p, rno-miR-21-5p, rno-miR-29c-3p

microRNA set: GO0003674 molecular function
